# MP_ABNORMAL_NEURON_APOPTOSIS

Organism: Mus musculus
Source: MSigDB 2026.2.Mm, Mammalian Phenotype Ontology

change in the timing or the number of neurons undergoing programmed cell death

Members (215):
Tnfrsf1a, Nox4, Maob, Lig4, Ptgs2, Tgfb3, Nova1, Tlr4, Cep55, Zdhhc13, Washc4, Atxn2l, Ppp1r9b, Gal, Sumf1, Dnmt1, Usp14, Astn1, Xrcc4, Bcl2l1, Clp1, Jun, Mapt, Polb, Mir326,
Ngfr, Syngap1, Rasd1, Dync1h1, Pex11b, Nos3, Plg, Mks1, Hax1, Casp12, Fzd4, Grm2, Casp3, Caprin1, Xrcc5, Pink1, Unc5a, Eml1, Chrna7, Tal1, Zdhhc17, Drd2, Trp73, Tuba1a, Sarm1,
Gpr37, Hipk2, Ogg1, Mir592, Prnp, Tmem175, Cx3cl1, Trp53bp2, Hpca, Ucp2, Elavl4, Braf, Nos1, Gpx1, Akt3, Arhgap1, Rela, Mir425, Tubb4a, Stat1, Mutyh, Sox11, Il34, Mmp9, Epm2a,
Ascl1, Arfgef1, Ret, Slc22a3, Marveld1, Sncg, Gfra3, Casp6, Tubb2b, Slc18a2, B3gnt2, Mboat7, Mapk10, Arid1b, Dapk1, Dusp1, Gstm1, Prdm12, Cdk5rap2, Apc2, Parp1, Spp1, Btg1, Lbr, Kif20b,
Pianp, Sp9, Efhd1, Prkaa2, Mast1, Perp, Cit, Coq9, Slc6a3, Mir124a-1hg, Egln3, Vegfa, Six1, Immt, Ntrk2, Fasl, Ddit3, Snca, Pafah1b1, Ube2k, Apaf1, Maged1, Mapk8ip1, Zbtb18, Lancl1,
Trpc5, Naip1, Oxr1, Map3k12, Magoh, Pitx3, Rbl2, Grn, Fgf8, Srr, Bbs1, Slc18a1, Hnrnpab, Tlr2, Atp7a, Upk1a, Bax, Kidins220, Rel, Setx, Fmc1, S1pr1, G3bp1, Rb1, Gclm,
Cast, Pycr2, Grin1, Il10, Xrcc6, Bag6, Lynx1, Cx3cr1, Igf1, Surf1, Ntf5, Psen1, Panx1, Ppt2, Med1, Plp2, Faf1, Pla2g4a, Nr4a3, Mir124a-1, Gria2, Kras, Kdm2a, Parl, Casp2,
Trp53, Insm1, Cnr1, Rps7, Park7, Hif1a, Mcph1, Slc1a4, Ndrg2, Hpdl, Stim2, Dffa, Ppil1, Atp6v0a1, Htra2, Casp9, Adcyap1, Prkn, Mocs2, Morc2a, Hrk, Agtpbp1, Hyou1, Rps6ka5, Fas,
Ntrk1, Npas4, Cers1, Bdnf, Erbb3, Il6, Tnfrsf1b, Ccl2, H2bc21, Copb2, Xrcc2, Aifm1, Rapgef3, Ndfip1, F2r

Exact source: MP:0003202
